Curated Gene Ontology annotations of one organism
Evidence codes: ISS sequence or structural similarity

cytochrome-c oxidase activity (molecular function, GO:0004129)
- MT-CO2 (Cytochrome c oxidase subunit 2): enables, ISS; contributes to, ISS

mitochondrial inner membrane (cellular component, GO:0005743)
- MT-CO2: located in, ISS

respiratory chain complex IV (cellular component, GO:0045277)
- MT-CO2: part of, ISS

Organism: Uromys caudimaculatus
